DNDI1417597
Homo sapiens, DGIdb

Targets (4):
- NPC1 (NPC intracellular cholesterol transporter 1): DTC
- RAB9A (RAB9A, member RAS oncogene family): DTC
- SMN1 (survival of motor neuron 1, telomeric): DTC
- SMN2 (survival of motor neuron 2, centromeric): DTC
